Organism: Homo sapiens
Source: Enrichr library DisGeNET
Set type: genes associated with a disease
Resource: https://www.disgenet.org

Genes (59):
- TNF (tumor necrosis factor)
- STX2 (syntaxin 2)
- IL10 (interleukin 10)
- NANOS2 (nanos C2HC-type zinc finger 2)
- TP53 (tumor protein p53)
- CBL (Cbl proto-oncogene)
- NR5A1 (nuclear receptor subfamily 5 group A member 1)
- BAX (BCL2 associated X, apoptosis regulator)
- TMEM95 (transmembrane protein 95)
- CYP17A1 (cytochrome P450 family 17 subfamily A member 1)
- FSHB (follicle stimulating hormone subunit beta)
- ENO4 (enolase 4)
- LHB (luteinizing hormone subunit beta)
- OGG1 (8-oxoguanine DNA glycosylase)
- SOD2 (superoxide dismutase 2)
- CXCL8 (C-X-C motif chemokine ligand 8)
- ALDH2 (aldehyde dehydrogenase 2 family member)
- GNRH1 (gonadotropin releasing hormone 1)
- MTHFR (methylenetetrahydrofolate reductase)
- RPGR (retinitis pigmentosa GTPase regulator)
- GNAT3 (G protein subunit alpha transducin 3)
- MTR (5-methyltetrahydrofolate-homocysteine methyltransferase)
- FKBP6 (FKBP prolyl isomerase family member 6 (inactive))
- GPX4 (glutathione peroxidase 4)
- DNAAF4 (dynein axonemal assembly factor 4)
- CYP1A1 (cytochrome P450 family 1 subfamily A member 1)
- ACE (angiotensin I converting enzyme)
- DEFB126 (defensin beta 126)
- AURKC (aurora kinase C)
- NSUN7 (NOP2/Sun RNA methyltransferase family member 7)
- IFNG (interferon gamma)
- CST8 (cystatin 8)
- LDHC (lactate dehydrogenase C)
- ESR1 (estrogen receptor 1)
- BCL2 (BCL2 apoptosis regulator)
- NOS3 (nitric oxide synthase 3)
- IL11 (interleukin 11)
- TDRD7 (tudor domain containing 7)
- DROSHA (drosha ribonuclease III)
- IL6 (interleukin 6)
- SLC9A3 (solute carrier family 9 member A3)
- AHR (aryl hydrocarbon receptor)
- CFTR (CF transmembrane conductance regulator)
- RAD23B (RAD23 nucleotide excision repair protein B)
- ENO1 (enolase 1)
- KMT2D (lysine methyltransferase 2D)
- MDM2 (MDM2 proto-oncogene)
- TSC22D3 (TSC22 domain family member 3)
- AR (androgen receptor)
- HOXD11 (homeobox D11)
- DMPK (DM1 protein kinase)
- POLG (DNA polymerase gamma, catalytic subunit)
- SLC26A3 (solute carrier family 26 member 3)
- ELOVL2 (ELOVL fatty acid elongase 2)
- TAS1R3 (taste 1 receptor member 3)
- MTRR (5-methyltetrahydrofolate-homocysteine methyltransferase reductase)
- LHCGR (luteinizing hormone/choriogonadotropin receptor)
- SELENOP (selenoprotein P)
- PON1 (paraoxonase 1)

Set: Subfertility, Male
